microRNA set: Cdc42bpa
Species: Mus musculus
Database: miEAA, miRTarBase mature

microRNAs (6):
mmu-miR-1968-5p, mmu-miR-301b-3p, mmu-miR-223-3p, mmu-miR-693-3p, mmu-miR-432, mmu-miR-425-5p
